Gene set: Variola virus hypothetical protein (gene: B1R)
Species: Homo sapiens
Database: Enrichr library Virus-Host PPI P-HIPSTer 2020
Set type: human proteins that interact, or are predicted to interact, with a virus or viral protein
Resource: http://phipster.org/

Genes (161):
ADRB2, AKT1, APP, ARHGAP32, ARRB2, AURKA, BAG3, BARD1, BCR, BMPR2, BMX, BRAF, BRCA1, CALM1, CCNA2, CCNB1, CCND1, CCNE1, CD8A, CDK1, CDK11A, CDK11B, CDK2, CDK4, CDK5R1,
CDK7, CDK9, CDKL2, CDKN2A, COBL, COPB1, CSNK1A1, CSNK1D, CSNK1E, CSNK1G1, CSNK1G2, CSNK1G3, CSNK2A1, CSNK2A2, CSNK2A3, CTNNB1, CUL3, DCLK1, DDX3X, EGFR, EIF4A3, ELAVL1, EP300, ERBB3, ESR1,
EZR, FGFR2, FN1, GLIS3, GRB2, GRK2, GRK4, GSK3A, GSK3B, HDAC1, HSP90AA1, HSP90AB1, HSPA4, IKBKE, ILK, IRS1, IRS2, IRS4, ITGA4, ITK, JAK2, LATS1, LILRB1, MACF1, MAK,
MAP2K1, MAP2K2, MAP2K3, MAP2K6, MAP3K10, MAP3K5, MAP4K1, MAPK1, MAPK3, MAPK8IP1, MAPK8IP3, MAPKAPK2, MARK3, MAST4, MEF2A, MINK1, MKNK2, MMS19, MSN, MYC, NDUFA9, NEK10, NEK3, NEK4, NEK9,
NOTCH1, NPM1, PAK1, PAK2, PDPK1, PDPK2P, PFAS, PHKG2, PLK1, PLK3, PLS3, PRKAA2, PRKACA, PRKACB, PRKCA, PRKCB, PRKCI, PRKCQ, PRKX, PRKY, PSKH1, PSKH2, PSMD4, PTPN7, RAD23B,
RAF1, RIPK1, RPL27A, RPS6KA3, RPS6KA4, RPS6KB1, RUNX1T1, SHANK3, SIRT1, SQSTM1, SRC, SRPK1, STAT1, STAT3, STK25, STK3, STK32B, STK40, SUMO1, TAOK1, TEX14, TP53, TRIB3, TRIM28, TSSK2,
TSSK6, TTBK1, TTN, UBC, UBD, ULK1, ULK2, VCP, VRK2, YWHAE, YWHAZ
